GO term: hydroxypyruvate isomerase activity
Species: Rattus norvegicus
Database: Gene Ontology annotations
Description: Catalysis of the reaction: 3-hydroxypyruvate = 2-hydroxy-3-oxopropanoate.
Identifier: GO:0008903
Parent terms: is a intramolecular oxidoreductase activity, interconverting aldoses and ketoses
Aspect: molecular function
Evidence codes: IBA biological aspect of ancestor; IEA electronic annotation

Genes annotated directly (1):
- Hyi (hydroxypyruvate isomerase): enables, IEA; IBA
